# Scarring alopecia

Organism: Homo sapiens
Source: DisGeNET, curated associations
Class: Disease or Syndrome

Associated genes (4):
- MBTPS2 (membrane bound transcription factor peptidase, site 2): score 0.33; GENOMICS_ENGLAND; 1 papers
- PPARG (peroxisome proliferator activated receptor gamma): score 0.31; GENOMICS_ENGLAND; 1 papers
- GJB2 (gap junction protein beta 2): score 0.30; GENOMICS_ENGLAND; 1 papers
- CLDN1 (claudin 1): score 0.30; GENOMICS_ENGLAND; 0 papers

UMLS: C2936846
